Gene set: GOBP_FEMALE_GAMETE_GENERATION
Species: Mus musculus
Database: MSigDB 2026.2.Mm, GO biological process
Description: female gamete generation
Exact source: GO:0007292

Members (180):
Gdf9, Igf1, Sirt1, Cyp51, Plcb1, Akt1, Nanos3, Lep, Amh, Cdc25b, Tdrd6, Atm, Edn2, Ttk, Foxo3, Ptk2b, Mei1, Sos1, Kmt2d, Mcmdc2, Brme1, Mei4, Sohlh2, Etv6, Nos3,
Msh5, Meioc, Rec114, Rec8, Meiosin, Sebox, Oog1, Adamts1, Ska2, Cenpv, Zmiz1, Washc1, Pla2g4a, Dmrt1, Oosp2, Fmn2, Mlh3, Lgr5, Inhbb, Fbxo5, Tdrd1, Rps6ka2, Fancb, 4930447C04Rik, Npr2,
Prdm9, Mcm8, Nanos1, Zfp830, Sgo2a, Oas1d, Asb7, Bmpr1b, Sohlh1, Terb2, Immp2l, Mlh1, Marf1, Ezhip, Hsf2bp, Agt, Pld6, Ncaph, Spdya, Piwil2, Ihh, Brca2, Tm9sf5, Edn1, Spire1,
Bcl2, Dmc1, Hexb, Pde5a, Msh4, Sycp3, Ybx2, Kat8, Rbm46, Hormad1, Shb, Pde3a, Septin1, Sycp2, Ska3, M1ap, Hrob, Meikin, Npm2, Ercc1, Hsf1, Iho1, Rps6, Orc4, Lsm14b,
Src, Aurka, Ctnnb1, Pgr, Ptx3, Ndc80, Ddx20, Mmp2, Ptn, Spire2, Gpr149, Wapl, Rxfp2, Zar1l, Kash5, Trip13, Ythdc2, Magoh, Ccnb1, Ncaph2, Ddb1, Wnt4, Nppc, Tut7, Inhba,
Stra8, Tdrd7, Mcm9, Ppp2r1a, Mastl, Nanos2, Ythdc1, Zglp1, Tdrd5, Ereg, Rab24, Zar1, Pten, Spin1, Bnc1, Hpgd, Mmp19, Zp3, Cntrl, Tut4, Grb14, Aspm, Spo11, Zfx, Fosl1,
Ednra, Ythdf2, Adrm1, Mettl3, Ccnb2, Majin, Alms1, Pabpc1l, Pde4d, Trim75, Meiob, Nrip1, Sirt2, Plk1, Insl3, Tdrkh, Mdk, Wee2, Ska1, Washc5, Dcaf13, Afp, Cenpe, Gas2, Ubb,
Mos, Top2a, Dazl, Bcas2, Tnfaip6
